Organism: Homo sapiens
Source: Enrichr library Pfam InterPro Domains
Set type: genes whose proteins contain a domain or belong to a family
Resource: ftp://ftp.ebi.ac.uk/pub/databases/interpro/

Genes (26):
- JUNB (JunB proto-oncogene, AP-1 transcription factor subunit)
- CREB3L2 (cAMP responsive element binding protein 3 like 2)
- ATF7 (activating transcription factor 7)
- BACH1 (BTB domain and CNC homolog 1)
- JUN (Jun proto-oncogene, AP-1 transcription factor subunit)
- BATF2 (basic leucine zipper ATF-like transcription factor 2)
- ATF6B (activating transcription factor 6 beta)
- FOSL1 (FOS like 1, AP-1 transcription factor subunit)
- CREM (cAMP responsive element modulator)
- BACH2 (BACH transcriptional regulator 2)
- CREB3L1 (cAMP responsive element binding protein 3 like 1)
- CREB5 (cAMP responsive element binding protein 5)
- ATF1 (activating transcription factor 1)
- ATF4 (activating transcription factor 4)
- CREB1 (cAMP responsive element binding protein 1)
- NFE2 (nuclear factor, erythroid 2)
- BATF (basic leucine zipper ATF-like transcription factor)
- CREB3L4 (cAMP responsive element binding protein 3 like 4)
- IPR011616
- CREB3 (cAMP responsive element binding protein 3)
- CREB3L3 (cAMP responsive element binding protein 3 like 3)
- ATF6 (activating transcription factor 6)
- ATF2 (activating transcription factor 2)
- NFE2L2 (NFE2 like bZIP transcription factor 2)
- BATF3 (basic leucine zipper ATF-like transcription factor 3)
- NFE2L3 (NFE2 like bZIP transcription factor 3)

Gene set: bZIP 1
